Organism: Homo sapiens
Source: Enrichr library Elsevier Pathway Collection
Set type: genes taking part in a curated pathway
Resource: http://www.transgene.ru/disease-pathways/

Genes (30):
CAV3, ACTC1, MYH6, VCL, TNNT2, TNNI3, SLC8A1, RYR2, CASQ2, ACTN2, PLN, DAG1, MYOZ2, MYL3, TLN1, DMD, ATP2A2, CMD1F, MYBPC3, MYH7, CSRP3, TTN, JPH2, TPM1, MYL2,
ACTG1, TNNC1, ANKRD1, CACNA1C, TCAP

Set: Sarcomere Disorganization and Intracellular Calcium Overload
